GO term: mRNA export from nucleus
Species: Danio rerio
Database: Gene Ontology annotations
Description: The directed movement of mRNA from the nucleus to the cytoplasm.
Identifier: GO:0006406
Synonyms: mRNA export from cell nucleus; mRNA export out of nucleus; mRNA transport from nucleus to cytoplasm; mRNA-nucleus export
Parent terms: is a RNA export from nucleus; is a mRNA transport; part of gene expression
Child terms with annotated genes: poly(A)+ mRNA export from nucleus (11)
Aspect: biological process
Evidence codes: IBA biological aspect of ancestor; IEA electronic annotation; IMP mutant phenotype; ISS sequence or structural similarity

Genes annotated directly (3):
- si:dkey-17o15.2 (si:dkey-17o15.2): involved in, IEA; IBA
- nup107 (nucleoporin 107): acts upstream of or within, IMP PMID:22965233 | involved in, IBA
- eif4ea (eukaryotic translation initiation factor 4ea): involved in, ISS

Genes annotated directly: involved in, IBA (12):
ddx39aa, ddx39b, mcm3ap, ncbp2, nup85, nup88, thoc1, thoc5, thoc6, thoc7, tpra, tprb

Genes annotated directly: involved in, IEA (6):
eny2, gle1, nup214, nxf1a, nxf1b, thoc2

Further genes annotated to more specific terms (8):
- iws1 (interacts with SUPT6H, CTD assembly factor 1)
- nup133 (nucleoporin 133)
- nup93 (nucleoporin 93)
- nxt2 (nuclear transport factor 2-like export factor 2)
- pcid2 (PCI domain containing 2)
- poldip3 (polymerase (DNA-directed), delta interacting protein 3)
- ran (RAN, member RAS oncogene family)
- zc3h11a (zinc finger CCCH-type containing 11A)
